# beta-galactoside (CMP) alpha-2,3-sialyltransferase activity

Organism: Mus musculus
Source: Gene Ontology annotations
Aspect: molecular function
Evidence codes: EXP inferred from experiment; IBA biological aspect of ancestor; IDA direct assay; IEA electronic annotation; IMP mutant phenotype; ISO sequence orthology; ISS sequence or structural similarity

Catalysis of the reaction: CMP-N-acetylneuraminate + beta-D-galactosyl-(1->3)-N-acetyl-alpha-D-galactosaminyl-R = CMP + alpha-N-acetylneuraminyl-(2->3)-beta-D-galactosyl-(1->3)-N-acetyl-alpha-D-galactosaminyl-R.

Genes annotated directly (5):
- St3gal2 (ST3 beta-galactoside alpha-2,3-sialyltransferase 2): enables, IDA PMID:8144500; IDA PMID:9184827; IEA; IBA; 1 more
- 6430550D23Rik (RIKEN cDNA 6430550D23 gene): enables, IBA
- St3gal1 (ST3 beta-galactoside alpha-2,3-sialyltransferase 1): enables, EXP PMID:10755614; IMP PMID:12068010; IDA PMID:8144500; IDA PMID:8375377; 4 more
- St3gal3 (ST3 beta-galactoside alpha-2,3-sialyltransferase 3): enables, IDA PMID:9184827
- St3gal4 (ST3 beta-galactoside alpha-2,3-sialyltransferase 4): enables, IDA PMID:9184827; IEA; ISS; IBA; 1 more

Identifier: GO:0003836
Parent terms: is a sialyltransferase activity
